Cell type: Epithelial cells, Epithelium
Species: Mus musculus
Database: singleCellBase
Subtypes: Squamous epithelial cells; Cortical thymic epithelial cells; Junctional thymic Epithelial cells; Medullary thymic Epithelial cells; Myoepithelial; Luminal HS; Luminal AV; Luminal progenitor; Mature alveolar
Papers: A revised airway epithelial hierarchy includes CFTR-expressing ionocytes | Cell type specific role of lamin B1 in thymus development and its inflammation driven reduction in thymus aging | Aging-Associated Alterations in Mammary Epithelia and Stroma Revealed by Single-Cell RNA Sequencing
Tissue: Epithelium

Markers, PMID 30069044 (2):
Krt13 Krt4

Markers, PMID 30968547 (3):
- Enpep (glutamyl aminopeptidase)
- Ly75 (lymphocyte antigen 75)
- Press16

Markers, PMID 30968547 (3):
Ccl21a Ccl21b Pdpn

Markers, PMID 30968547 (5):
- Aire (autoimmune regulator)
- Ccl5 (C-C motif chemokine ligand 5)
- Cd40 (CD40 antigen)
- Cxcl13 (C-X-C motif chemokine ligand 13)
- II12a

Markers, PMID 33378681 (8):
Mylk, Myh11, Krt14, Krt17, Acta2, Myl9, Krt5, Epcam

Markers, PMID 33378681 (9):
Cited1, Epcam, Esr1, Prlr, Pgr, Prom1, Krt18, Krt8, Krt19

Markers, PMID 33378681 (10):
Ltf, Epcam, Krt8, Wfdc18, Mfge8, Krt18, Csn3, Trf, Elf5, Krt19

Markers, PMID 33378681 (4):
Cd14 Kit Epcam Aldh1a3

Markers, PMID 33378681 (4):
- Glycam1 (glycosylation dependent cell adhesion molecule 1)
- Epcam (epithelial cell adhesion molecule)
- Olah (oleoyl-ACP hydrolase)
- Wap (whey acidic protein)
